Transcription factor: ZBTB48 (zinc finger and BTB domain containing 48)
Species: Homo sapiens
Database: ChEA3 tissue library, skin
Content: genes co-expressed with the factor in samples of this tissue

Co-expressed genes (300):
ZNF335, ZNF446, ATP13A1, GLI4, E4F1, RHOT2, DHX34, ZFTRAF1, SMG5, PYY, MAN2C1, ATAD3B, MZF1, SLC35H1, USP19, HDAC10, FAM186B, DELE1, PHB2, NPHP4, WASH3P, CCAR2, DUS3L, OR7E24, HMGXB3,
TRIM11, PICK1, LIME1, EXOSC3P1, CCNL2, ZNF324, ZNF687, NUTM2A, FAM229A, PPP1R16A, RHPN1, DDX41, PRRC2B, GOLGA2P7, CRTC2, SNAPC4, STK11IP, WASH5P, INO80E, INTS1, RP11-262H14.5, ARMC5, CLUHP3, ZNF692, ANTKMT,
GPR153, LRRC14, CARS2, WASH2P, SYMPK, RPL36AP13, SLFNL1, ABCB8, NUDT8, TAF6L, MED24, ARHGEF1, ENTR1, URB1, KIF22, PYGO2, INTS11, ARFRP1, PNKP, SMCR8, SLC25A29, AKT2, TP53TG5, NUTM2B, CTC-471F3.5,
NUTM2G, XRCC3, TNPO2, SIRT7, NEURL4, NOP9, CLK3, MYO19, PRKRIP1, NDUFB4P8, GRK6, ANAPC2, GMEB2, KLC1, TEPSIN, ZNF740, STX16-NPEPL1, KCTD13, COQ8B, STARD3, POLM, AKAP8L, NT5C, USP21, NUTM2D,
FAM27E3, PKD1P6, SH2B1, AUP1, MIB2, PEX16, MAPK8IP3, ZFYVE27, IL17C, RALY, DNHD1, RP11-152F13.13, PIGG, ZNF783, ZNF646, FASTK, DHRS11, EML3, JMJD4, TRAPPC14, ZNF34, TAOK2, APH1A, MADD, HAGHL,
LEMD2, ACIN1, TRMT1, DGKZ, TRRAP, BRD9, FAAP100, ARFGAP1, RP1-196A12.1, PPP6R2, SCRIB, UBR4, RP11-629O1.4, GAK, WASH6P, AMBRA1, KDM5C, CHD4, NIFKP9, VPS37C, CTU1, ZC3H3, RTEL1-TNFRSF6B, RECQL5, E2F4,
SND1, NBPF5P, MIGA2, PTGES2, TMEM259, DNM2, NSUN5P1, KRI1, AC073091.2, ABC8-43014700C16.1, USP20, POLG, MOV10, SMPD2, TSNARE1, TMEM54, NFKBIL1, ZNF205, ALK, WDR27, CUL9, RP11-601H16.1, PDCD11, HGH1, UBE2G2,
CAPN15, EYA4, ZNF316, PES1P1, MAU2, CTC-412M14.5, ATXN7L3, MELTF, MYH4, AAMP, TUBB8P1, OR10D3, GGT7, MYH13, SCAP, ZNF653, SBF1, EIF3FP1, GGA1, PCDHA8, AC074338.4, SRSF1P1, RP11-467M13.3, TMEM161A, TBC1D10A,
C20orf204, GCN1, SIN3B, FBXL6, AOC2, ARRDC1, NOC2L, PCDHA3, SLC26A1, UBE2J2, ATG4D, UHRF2, XAB2, FBF1, NDOR1, OGFOD2, HGS, TRABD, CLASRP, FAM193B, RP11-335E8.1, RP11-536C10.26, BAG6, ABHD8, RP11-299H22.3,
GTPBP1, AP1G2, DMTN, SEC24C, TMPRSS5, DENND4B, TSKU, SNRNP70, CTD-2269E23.3, PPP5C, TEX21P, SUCLA2P2, AGAP3, NCBP2AS2, SYTL5, DCAF15, TRMT2A, SLC33A2, OR51I1, VARS2, SAP25, SLC16A6P1, PLXNB1, DMRTA1, OR8G2P,
DDX11, WDR6, ZBTB45, ADAM15, AL356585.1, AL356585.2, PGS1, TSSK6, MRPL38, APEH, FAM204BP, TMEM129, PACSIN3, PLXNB3, STX1A, ENGASE, MRM1, GS1-600G8.4, LENG8, EDC4, FBXL19, ATXN3L, PPP1R35, MUS81, GTPBP6,
TYSND1, CACTIN, TRAF4, HDHD3, PDPR, NOL6, MOGS, KIFC3, AC009310.1, NISCH, STK11, ARFGAP2, RXRB, XXBAC-B562F10.11, DCST1, GRK2, EGLN2, HCG4B, RP11-420K14.6, GTF2IP23, SPATA25, LDLRAP1, PEX10, NLE1, RP11-42L13.3
